Organism: Homo sapiens
Source: Harmonizome dataset Pathway Commons Protein-Protein Interactions
Set type: interacting protein
Association: protein-protein associations from low-throughput or high-throughput protein-protein interaction data
Measurement: association by data aggregation

Genes (257):
A1CF, ADD3, AICDA, ALKBH5, ALYREF, APP, ASF1A, ASPH, C19orf53, C1QBP, CALD1, CAMSAP3, CAPRIN1, CCDC59, CCDC86, CCDC88C, CIRBP, CNBP, CPSF6, CPSF7, CSDE1, CTCF, DAZAP1, DDB2, DDX1,
DDX17, DDX18, DDX3X, DDX5, DDX55, DDX6, DHX9, DIS3, DIS3L, DIS3L2, DNAJC9, DTYMK, DUS3L, EHHADH, EIF4E2, EIF4H, ELAVL1, EMG1, EPB41L2, EPB41L5, ERI1, EWSR1, EXOSC1, EXOSC10, EXOSC2,
EXOSC3, EXOSC4, EXOSC5, EXOSC6, EXOSC8, EXOSC9, FARP1, FASTKD2, FBL, FUBP1, FUBP3, FUS, G3BP1, G3BP2, GEMIN5, GIGYF2, GRSF1, GTF2I, H1-0, H1-2, H1-5, H4C6, HBS1L, HDLBP, HECW2,
HMGB1, HMGB2, HMGB3, HNRNPA0, HNRNPA1, HNRNPA2B1, HNRNPA3, HNRNPAB, HNRNPC, HNRNPD, HNRNPDL, HNRNPH1, HNRNPK, HNRNPL, HNRNPLL, HNRNPM, HNRNPR, HNRNPU, HSPA1B, HSPA8, HSPA9, IGF2BP1, IGF2BP2, IGF2BP3, INTS3,
IP6K1, KHDRBS1, KHSRP, KIFC1, LIG3, LIN28B, LRPPRC, LRRC59, LSM1, LSM14A, LSM2, LSM3, LYZ, MAP4, MARK2, METTL17, MGME1, MOGS, MPG, MPHOSPH6, MRPS2, MRPS23, MRPS9, MSH2, MSH3,
MSH6, MTMR3, MTREX, NAA38, NONO, NUCLEOLIN, NXF1, PABPN1, PALS2, PARP1, PARP2, PATL1, PATZ1, PCBP1, PCBP2, PECR, PEG10, PES1, PNKP, POLDIP3, POLR1C, POLR2E, POLR3A, POLR3B, POLR3C,
POLR3D, POLRMT, PPAT, PRKDC, PSPC1, PTBP1, RAMAC, RBM14, RBM19, RBM3, RBM39, RBM42, RBMX, RECQL, RFC1, RFC2, RFC4, RNASEH1, RNMT, RPA1, RPA2, RPA3, RPL17, RPL19, RPL22,
RPL23, RPL23A, RPL24, RPL26, RPL31, RPL35, RPL36A, RPL38, RPL8, RPS10, RPS11, RPS13, RPS14, RPS15A, RPS23, RPS24, RPS25, RPS26, RPS3, RPS3A, RPS4X, RPS4Y2, RPS6, RPS7, RPS8,
RPS9, RTCB, RTRAF, SERBP1, SFPQ, SHMT2, SLIRP, SMARCAL1, SND1, SNRNP200, SNRPD3, SPATS2L, SRP14, SRP9, SRSF2, SRSF3, SRSF4, SRSF5, SRSF7, SSB, SSBP1, STRAP, SUB1, SYNCRIP, TAF15,
TARDBP, TFAM, THRAP3, TIA1, TIAL1, TMEM214, TOP1, TP53, TRA2B, TRIM25, TRMT112, TRMT6, TRMT61A, TSLIG3B, U2AF1, U2AF2, UBC, UBE2Q1, UBE2Q2, USP10, XRCC1, XRCC5, XRCC6, XRN2, YBX1,
YTHDF1, YTHDF2, ZC2HC1A, ZC3H15, ZC3HAV1, ZNF598, ZNF787

Set: EXOSC7
exosome component 7.  (NCBI Entrez Gene Database, 23016)
Link: http://www.ncbi.nlm.nih.gov/gene/23016
